Organism: Caenorhabditis elegans
Source: WormEnrichr library Anatomic Associations WormBase 2018
Set type: genes associated with an anatomical structure

Genes (16):
- npr-1 (Neuropeptide receptor npr-1)
- inx-3 (Innexin-3)
- ceh-2 (Homeobox protein ceh-2)
- nlp-3 (Neuropeptide-Like Protein)
- mnm-2 (Zinc finger protein mnm-2)
- unc-7 (Innexin;Innexin unc-7)
- pnc-1 (nicotinamidase)
- ceh-34 (Homeobox protein ceh-34)
- ser-7 (G-protein coupled receptors family 1 profile domain-containing protein)
- unc-47 (Vesicular GABA transporter)
- flp-13 (SPSAVPLIRF-amide)
- flp-18 (SVPGVLRF-amide 3)
- egl-36 (Potassium voltage-gated channel protein egl-36)
- glr-8 (Ionotropic glutamate receptor L-glutamate and glycine-binding domain-containing protein)
- eat-4 (Major facilitator superfamily (MFS) profile domain-containing protein;putative vesicular glutamate transporter eat-4)
- sng-1 (Synaptogyrin homolog 1)

Set: M3L(WBbt:0004471)
